Interleukin-4 and Interleukin-13 signaling
Homo sapiens, Harmonizome dataset Reactome Pathways 2024

Link: https://reactome.org/PathwayBrowser/#/R-HSA-6785807
Set type: pathway
Association: protein-pathway associations from curated pathways
Measurement: association by literature curation

Genes (108):
AKT1 ALOX15 ALOX5 ANXA1 BATF BCL2 BCL2L1 BCL6 BIRC5 CCL11 CCL2 CCL22 CCND1 CD36 CDKN1A CEBPD COL1A2 CXCL8 F13A1 FASLG FCER2 FGF2 FN1 FOS FOXO1
FOXO3 FSCN1 GATA3 HGF HIF1A HMOX1 HSP90AA1 HSP90B1 HSPA8 ICAM1 IL10 IL12A IL12B IL13 IL13RA1 IL13RA2 IL17A IL17F IL18 IL1A IL1B IL23A IL23R IL2RG IL4
IL4R IL6 IL6R IRF4 ITGAM ITGAX ITGB1 ITGB2 JAK1 JAK2 JAK3 JUNB LAMA5 LBP LCN2 LIF MAOA MCL1 MMP1 MMP2 MMP3 MMP9 MUC1 MYC NANOG
NDN NOS2 OPRD1 OPRM1 OSM PIK3R1 PIM1 POMC POU2F1 PTGS2 RHOU RORA RORC S1PR1 SAA1 SOCS1 SOCS3 SOCS5 SOX2 STAT1 STAT3 STAT6 TGFB1 TIMP1 TNF
TNFRSF1B TP53 TWIST1 TYK2 VCAM1 VEGFA VIM ZEB1
